# neonatal onset

Organism: Homo sapiens
Source: Harmonizome dataset HPO Gene-Disease Associations
Set type: phenotype
Association: gene-phenotype associations by mapping disease genes to disease phenotypes
Measurement: association by data aggregation

Onset of signs or symptoms of disease within the first 28 days of life. (Human Phenotype Ontology, HP_0003623)

Genes (23):
- HSD3B7 (hydroxy-delta-5-steroid dehydrogenase, 3 beta- and steroid delta-isomerase 7)
- KCNQ2 (potassium voltage-gated channel subfamily Q member 2)
- ASL (argininosuccinate lyase)
- AKR1D1 (aldo-keto reductase family 1 member D1)
- AQP2 (aquaporin 2)
- ACADS (acyl-CoA dehydrogenase short chain)
- KRT5 (keratin 5)
- KRT14 (keratin 14)
- MMAB (metabolism of cobalamin associated B)
- AVPR2 (arginine vasopressin receptor 2)
- ASS1 (argininosuccinate synthase 1)
- CYP11B2 (cytochrome P450 family 11 subfamily B member 2)
- SCN9A (sodium voltage-gated channel alpha subunit 9)
- ARHGDIA (Rho GDP dissociation inhibitor alpha)
- NEUROG3 (neurogenin 3)
- RYR1 (ryanodine receptor 1)
- CYP7B1 (cytochrome P450 family 7 subfamily B member 1)
- LAMB2 (laminin subunit beta 2)
- AMACR (alpha-methylacyl-CoA racemase)
- STXBP1 (syntaxin binding protein 1)
- HSPD1 (heat shock protein family D (Hsp60) member 1)
- GDAP1 (ganglioside induced differentiation associated protein 1)
- CYP11B1 (cytochrome P450 family 11 subfamily B member 1)

Link: http://compbio.charite.de/hpoweb/showterm?id=HP:0003623
